1-5 finger cutaneous syndactyly
Homo sapiens, Human Phenotype Ontology gene annotations

A soft tissue continuity in the anteroposterior axis between the thumb to the little finger that extends distally to at least the level of the proximal interphalangeal joints (complete syndactyly of all fingers of the hand).

Identifier: HP:0010708
Synonyms: Webbed 1-5 fingers; Webbed 1st-5th fingers
Parent terms: is a Cutaneous finger syndactyly

Genes with this phenotype in their diseases (2):
- LMBR1 (limb development membrane protein 1): Syndactyly type 4 (ORPHA:93405, very frequent); syndactyly type 4 (OMIM:186200)
- SHH (sonic hedgehog signaling molecule): Syndactyly type 4 (ORPHA:93405, very frequent)
